monoamine transport (GO:0015844)
Mus musculus, miEAA, GO Annotations indirect mature

microRNAs (29):
- mmu-miR-105
- mmu-miR-129-1-3p
- mmu-miR-129-2-3p
- mmu-miR-150-5p
- mmu-miR-16-5p
- mmu-miR-1896
- mmu-miR-1983
- mmu-miR-1b-3p
- mmu-miR-24-3p
- mmu-miR-291a-3p
- mmu-miR-294-3p
- mmu-miR-295-3p
- mmu-miR-297a-5p
- mmu-miR-302a-3p
- mmu-miR-302b-3p
- mmu-miR-302d-3p
- mmu-miR-3064-5p
- mmu-miR-3085-3p
- mmu-miR-3087-3p
- mmu-miR-3097-5p
- mmu-miR-3110-5p
- mmu-miR-340-5p
- mmu-miR-3470b
- mmu-miR-362-5p
- mmu-miR-412-3p
- mmu-miR-471-3p
- mmu-miR-5125
- mmu-miR-5127
- mmu-miR-694
